R6A(WBbt:0008395)
Caenorhabditis elegans, WormEnrichr library Anatomic Associations WormBase 2018

Set type: genes associated with an anatomical structure

Genes (29):
arl-13 arl-6 bbs-1 bbs-2 bbs-5 bbs-8 ceh-13 che-13 che-2 cho-1 dmd-3 eat-20 gly-2 ida-1 ins-2 ldb-1 lov-1 mab-20 mab-21 mab-23 mab-3 mec-6 osm-12 osm-5 pkd-2
sop-3 unc-130 unc-17 unc-47
